# hypomyelinating leukodystrophy 19

Organism: Saccharomyces cerevisiae S288C
Source: Alliance of Genome Resources disease annotations
Evidence codes: IEA electronic annotation

A hypomyelinating leukodystrophy characterized by onset of transient neurologic abnormalities in early infancy with resolution within the first or second decades that has material basis in heterozygous mutation in the TMEM63A gene on chromosome 1q42.

Associated genes (1):
- CSC1 (Csc1p): implicated via orthology, IEA based on TMEM63A (Hsa)

Identifier: DOID:0070400
Synonyms: HLD19; hypomyelinating leukodystrophy 19, transient infantile; TMEM63A-RELATED CONDITION
Parent terms: is a autosomal dominant disease; is a hypomyelinating leukodystrophy
